# positive regulation of vulval development (GO:0040026)

Organism: Caenorhabditis elegans
Source: WormEnrichr library GO Biological Process AutoRIF Predicted zscore
Set type: genes predicted for the term from their co-expression with genes already linked to it

Genes (200):
aakb-1, acy-1, aex-3, afd-1, agr-1, ags-3, ajm-1, alg-1, apb-1, apl-1, arrd-25, asd-2, atf-6, atgp-1, attf-4, B0286.1, B0353.1, bam-2, bed-2, bicd-1, blmp-1, C02B10.3, C05A9.2, C05E11.3, C11E4.6,
C14H10.2, C16H3.3, C17H11.6, C33D9.6, C34F6.9, C35E7.4, casc-3, cbp-1, cdh-9, ceh-20, ceh-48, cey-1, chd-7, chts-1, cst-1, cutl-28, cwn-2, daf-19, ddr-2, dep-1, dgk-2, dhcr-7, din-1, dlg-1, dmd-7,
dpy-21, dpy-22, dpy-27, dsh-1, dys-1, eat-16, ebax-1, efn-2, egl-19, egl-30, elt-3, elt-6, epc-1, epn-1, eva-1, exc-4, F10G8.8, F11D5.1, F20D6.10, F26F12.3, F33G12.6, F42C5.9, F43B10.1, F46H5.4, F52G3.1,
F53A10.2, F53B3.5, F54E4.3, F57A8.1, F57G12.1, F59C12.3, flcn-1, fln-2, frm-2, frm-3, frm-5.1, ftt-2, gei-13, gid-2, gldi-4, gldi-7, goa-1, grdn-1, hlb-1, hlh-30, hmr-1, hpk-1, iff-2, inx-1, inx-5,
irx-1, jmjd-3.1, jph-1, K09F5.6, kal-1, kin-20, ldb-1, let-19, let-526, lin-17, lin-59, lit-1, lrch-1, ltd-1, M02E1.1, madd-2, magu-2, magu-4, marc-4, mec-8, mig-10, mig-15, miz-1, mtcl-1, ncx-3,
nhr-1, nlr-1, nsy-1, nsy-4, obr-3, pac-1, pha-4, plx-2, pptr-1, pqn-18, pros-1, ptp-1, ptp-3, ptr-5, ptrn-1, puf-9, R03H10.2, R148.5, rga-5, rgl-1, ric-3, rsbp-1, sax-3, scd-1, sdn-1,
sem-4, set-19, shn-1, sma-9, smp-1, somi-1, spc-1, spv-1, sup-12, sup-37, syd-2, syd-9, syg-2, sym-2, T13H5.1, T14B1.1, T19C3.4, T28D6.4, T28F4.1, tag-278, tlp-1, tmc-2, toca-1, tsp-17, tsp-20,
ttbk-7, ttx-1, ttyh-1, uig-1, unc-112, unc-115, unc-129, unc-6, unc-62, unc-70, unc-73, unc-83, unc-97, vab-3, vab-9, W03G11.4, W06H8.6, wrk-1, Y102A11A.2, Y119C1B.10, Y64G10A.7, Y67D8C.9, zag-1, zfp-1, ZK287.1
